Epithelial cell, Bronchoalveolar system
Homo sapiens, CellMarker 2.0

Cell Ontology: CL:0000066
Papers: Re-analysis of Single Cell Transcriptome Reveals That the NR3C1-CXCL8-Neutrophil Axis Determines the Severity of COVID-19. Frontiers in immunology 2020 (PMID 32983174)
Tissue: Bronchoalveolar system
Condition: normal

Marker genes (3):
- KRT18 (keratin 18): experiment (PMID 32983174)
- KRT19 (keratin 19): experiment (PMID 32983174)
- KRT8 (keratin 8): experiment (PMID 32983174)
